Set: TG(20:3n6/16:1(9Z)/20:4(5Z,8Z,11Z,14Z))
Species: Homo sapiens
Database: Harmonizome dataset HMDB Metabolites of Enzymes
Link: http://www.hmdb.ca/metabolites/HMDB53750
Set type: metabolite
Association: protein-metabolite associations by manual literature curation
Measurement: association by literature curation

Genes (34):
- APOA1 (apolipoprotein A1)
- APOA4 (apolipoprotein A4)
- APOA5 (apolipoprotein A5)
- APOB (apolipoprotein B)
- APOC3 (apolipoprotein C3)
- APOE (apolipoprotein E)
- CD36 (CD36 molecule (CD36 blood group))
- CEL (carboxyl ester lipase)
- CES1 (carboxylesterase 1)
- CETP (cholesteryl ester transfer protein)
- CPT1A (carnitine palmitoyltransferase 1A)
- CPT1B (carnitine palmitoyltransferase 1B)
- CPT2 (carnitine palmitoyltransferase 2)
- DGAT1 (diacylglycerol O-acyltransferase 1)
- DGAT2 (diacylglycerol O-acyltransferase 2)
- LIPA (lipase A, lysosomal acid type)
- LIPC (lipase C, hepatic type)
- LIPE (lipase E, hormone sensitive type)
- LIPF (lipase F, gastric type)
- LIPG (lipase G, endothelial type)
- LPL (lipoprotein lipase)
- MGLL (monoglyceride lipase)
- MOGAT1 (monoacylglycerol O-acyltransferase 1)
- MOGAT2 (monoacylglycerol O-acyltransferase 2)
- MOGAT3 (monoacylglycerol O-acyltransferase 3)
- MTTP (microsomal triglyceride transfer protein)
- P4HB (prolyl 4-hydroxylase subunit beta)
- PLB1 (phospholipase B1)
- PNLIP (pancreatic lipase)
- PNLIPRP1 (pancreatic lipase related protein 1)
- PNLIPRP2 (pancreatic lipase related protein 2 (gene/pseudogene))
- PNPLA3 (patatin like domain 3, 1-acylglycerol-3-phosphate O-acyltransferase)
- PNPLA4 (patatin like domain 4, phospholipase and triacylglycerol lipase)
- SLC27A1 (solute carrier family 27 member 1)
